Disease: chondroma
Species: Mus musculus
Database: Rat Genome Database disease ontology annotations
Description: A cell type benign neoplasm that is a cartilaginous tumor encapsulated with a lobular growing pattern.
Identifier: DOID:2602
Synonyms: central chondroma; chondromas; enchondroma; enchondromas
Parent terms: is a cell type benign neoplasm; is a Connective Tissue Neoplasms
Child terms with annotated genes: Chondromatosis (10); Osteochondroma (11); Carney Triad (3)
Evidence codes: IEP expression pattern; IMP mutant phenotype; ISO sequence orthology

Genes annotated directly (6):
- Idh1 (isocitrate dehydrogenase 1 (NADP+), soluble): ISO from CTD PMID:22057234
- Idh2 (isocitrate dehydrogenase 2 (NADP+), mitochondrial): ISO from CTD PMID:22057234
- Ihh (Indian hedgehog): IEP PMID:26091072
- Notch1 (notch 1): ISO from ClinVar PMID:25741868
- Ptpn11 (protein tyrosine phosphatase, non-receptor type 11): ISO PMID:20577567
- Smo (smoothened, frizzled class receptor): treatment, IMP PMID:26091072

Further genes annotated to more specific terms (13):
- Cep290 (centrosomal protein 290)
- Ext1 (exostosin glycosyltransferase 1)
- Ext2 (exostosin glycosyltransferase 2)
- Hspg2 (perlecan (heparan sulfate proteoglycan 2))
- Il6st (interleukin 6 signal transducer)
- Lifr (LIF receptor alpha)
- Nfatc2 (nuclear factor of activated T cells, cytoplasmic, calcineurin dependent 2)
- Pde4d (phosphodiesterase 4D, cAMP specific)
- Plcb4 (phospholipase C, beta 4)
- Pth1r (parathyroid hormone 1 receptor)
- Sdha (succinate dehydrogenase complex, subunit A, flavoprotein (Fp))
- Sdhb (succinate dehydrogenase complex, subunit B, iron sulfur (Ip))
- Sdhc (succinate dehydrogenase complex, subunit C, integral membrane protein)
